# Synthesis of PE

Organism: Homo sapiens
Source: Harmonizome dataset Reactome Pathways 2024
Set type: pathway
Association: protein-pathway associations from curated pathways
Measurement: association by literature curation

Genes (13):
CEPT1 CHKA CHKB ETNK1 ETNK2 ETNPPL LPIN1 LPIN2 LPIN3 PCYT2 PHOSPHO1 PISD SELENOI

Link: https://reactome.org/PathwayBrowser/#/R-HSA-1483213
